GO term: UFM1-modified protein reader activity
Species: Gallus gallus
Database: Gene Ontology annotations
Description: A molecular adaptor recognizes and binds a target protein containing a UFM1 modification and brings the target protein into contact with another protein to allow those proteins to function in a coordinated way.
Identifier: GO:0141185
Synonyms: UFM1 modified protein reader activity; UFM1-dependent protein binding
Parent terms: is a ubiquitin-like protein reader activity
Aspect: molecular function
Evidence codes: IBA biological aspect of ancestor; IEA electronic annotation

Genes annotated directly (3):
- DDRGK1 (DDRGK domain containing 1): enables, IEA
- SAYSD1 (SAYSVFN motif domain containing 1): enables, IBA; IEA
- STK38 (serine/threonine kinase 38): enables, IEA
